age related macular degeneration 11
Xenopus tropicalis, Alliance of Genome Resources disease annotations

An age related macular degeneration conferred by variation in the CST3 gene on chromosome 20p11.

Identifier: DOID:0110023
Synonyms: ARMD11
Parent terms: is a age related macular degeneration
Evidence codes: IEA electronic annotation

Associated genes (3):
- cst8 (cystatin-C): implicated via orthology, IEA based on CST3 (Hsa)
- LOC100498318 (cystatin-like): implicated via orthology, IEA based on CST3 (Hsa)
- XB990108 (cystatin-like): implicated via orthology, IEA based on CST3 (Hsa)
